Organism: Homo sapiens
Source: DisGeNET, curated associations
Class: Disease or Syndrome

Associated genes (4):
- ENG (endoglin): score 1.00; CLINGEN, CTD, GENOMICS_ENGLAND; 13 papers
- ACVRL1 (activin A receptor like type 1): score 0.60; CTD; 1 papers
- GDF2 (growth differentiation factor 2): score 0.54; CTD, ORPHANET; 2 papers
- SMAD4 (SMAD family member 4): score 0.40; GENOMICS_ENGLAND; 1 papers

Disease: Hereditary hemorrhagic telangiectasia
UMLS: C0039445
